iModulon: fimbriae
Species: Escherichia coli K-12
Database: iModulonDB, PRECISE 278
Function: Fimbriae assembly
Category: Biological Enrichment
Method: independent component analysis of RNA-seq profiles; genes with weights of opposite sign move in opposite directions

Genes (8):
- fimA (type 1 fimbriae major subunit): weight +0.334
- fimI (putative fimbrial protein FimI): weight +0.321
- fimC (type 1 fimbriae periplasmic chaperone): weight +0.309
- fimD (type I fimbriae usher protein): weight +0.280
- fimF (type 1 fimbriae minor subunit FimF): weight +0.248
- fimG (type 1 fimbriae minor subunit FimG): weight +0.242
- fimH (type 1 fimbriae D-mannose specific adhesin): weight +0.186
- thrA (fused aspartate kinase/homoserine dehydrogenase 1): weight -0.146
